Organism: Schizosaccharomyces pombe
Source: Gene Ontology annotations
Aspect: molecular function
Evidence codes: EXP inferred from experiment; IEA electronic annotation

Genes annotated directly (1):
- clr4 (histone lysine H3-K9 methyltransferase (Suv39) Clr4): enables, EXP PMID:10949293; EXP PMID:11283354; IEA

GO term: histone H3K9 monomethyltransferase activity
Catalysis of the reaction: L-lysyl9-[histone H3] + S-adenosyl-L-methionine = H+ + N6-methyl-L-lysyl9-[histone H3] + S-adenosyl-L-homocysteine. This reaction is the addition of a methyl group to the unmethylated lysine residue at position 9 of histone H3, producing histone H3K9me.
Identifier: GO:0140948
Synonyms: histone H3K9 monomethylase activity; histone lysine N-monomethyltransferase activity (H3-K9 specific)
Parent terms: is a histone H3K9 methyltransferase activity
